Organism: Candida parapsilosis CDC317
Source: Gene Ontology annotations
Aspect: cellular component
Evidence codes: IEA electronic annotation

Genes annotated directly (2):
- ANP1 (Anp1p): part of, IEA
- MNN9 (mannosyltransferase complex subunit): part of, IEA

GO term: mannan polymerase II complex
A complex with alpha-(1->6)-mannosyltransferase activity, located in the cis Golgi membrane; adds mannan to N-linked glycans on proteins as part of the elongation of alpha 1,6-linked Man backbone. In S. cerevisiae, contains Mnn9p, Anp1p, Mnn10p, Mnn11p, and Hoc1p.
Identifier: GO:0140497
Parent terms: is a mannan polymerase complex
